Compound: quetiapine
Species: Homo sapiens
Database: DSigDB
Evidence: text mining of abstracts

Genes named with it (18):
- AATF (apoptosis antagonizing transcription factor): PMID 22297160, 21394715, 21459311, 21459311, 21459311, 23430276
- ACHE (acetylcholinesterase (Yt blood group)): PMID 20842582, 20464383, 20538500, 21459311, 23392410, 23870856
- BDNF-AS (BDNF antisense RNA): PMID 22939945, 24672724, 22950914, 23335099, 22507762, 22507762
- CDT1 (chromatin licensing and DNA replication factor 1): PMID 23740681, 24483607, 24483607, 22525746, 22525746, 23859574
- CYGB (cytoglobin): PMID 24525658, 20606815, 22910806, 20540690, 21148022, 22066308
- CYP2C8 (cytochrome P450 family 2 subfamily C member 8): PMID 23230007, 22506851, 23277250, 24240480, 22688609, 22688609
- DDR2 (discoidin domain receptor tyrosine kinase 2): PMID 21403524, 24108148, 24199224, 24660224, 19164490, 20473055
- FGA (fibrinogen alpha chain): PMID 20587746, 23157636, 22749157, 23199972, 21527125
- HLP (hyperkeratosis lenticularis perstans): PMID 21383647, 23230007, 23230007, 25057346, 21903893, 24525658
- HTR2A (5-hydroxytryptamine receptor 2A): PMID 24068825, 23277250, 21601292, 20931407, 23809226, 20514567
- HTR4 (5-hydroxytryptamine receptor 4): PMID 22419526, 20307622, 22373941, 20931407, 24062697, 24062697
- INS (insulin): PMID 24403385, 21291941, 23696036, 24633003, 20568835, 23544622
- MAOB (monoamine oxidase B): PMID 24549861, 21155988, 24156774, 24464490, 22507762
- NNT (nicotinamide nucleotide transhydrogenase): PMID 20586686, 20238348, 21249678, 20091599, 23055416, 24246116
- POMC (proopiomelanocortin): PMID 23757611, 24513501, 24513501, 24655586, 22008251
- PRL (prolactin): PMID 24738111, 20838213, 21733233, 25092954, 23861636, 19809337
- TACR2 (tachykinin receptor 2): PMID 22414277, 22514604, 23859574, 21107309, 22507762
- TNFRSF13C (TNF receptor superfamily member 13C): PMID 22244023, 24278396, 22397999, 23724438, 23341158
